# PPP3CB-AS1

Organism: Homo sapiens
Source: Enrichr library lncHUB lncRNA Co-Expression
Set type: genes whose expression correlates most with the named gene across public RNA-seq samples
Resource: https://amp.pharm.mssm.edu/lnchub/

Genes (100):
- ABI2 (abl interactor 2)
- ADD3 (adducin 3)
- AMER2 (APC membrane recruitment protein 2)
- ANKFY1 (ankyrin repeat and FYVE domain containing 1)
- APC2 (APC regulator of Wnt signaling pathway 2)
- ARAP2 (ArfGAP with RhoGAP domain, ankyrin repeat and PH domain 2)
- ASB3 (ankyrin repeat and SOCS box containing 3)
- ASIC1 (acid sensing ion channel subunit 1)
- ATAT1 (alpha tubulin acetyltransferase 1)
- ATOH8 (atonal bHLH transcription factor 8)
- ATP13A4 (ATPase 13A4)
- ATP8A1 (ATPase phospholipid transporting 8A1)
- ATP9A (ATPase phospholipid transporting 9A)
- B3GAT1 (beta-1,3-glucuronyltransferase 1)
- BAZ2B (bromodomain adjacent to zinc finger domain 2B)
- C22orf39 (chromosome 22 open reading frame 39)
- CARF (calcium responsive transcription factor)
- CDH20 (cadherin 20)
- CHD2 (chromodomain helicase DNA binding protein 2)
- CLASP2 (cytoplasmic linker associated protein 2)
- CMTM4 (CKLF like MARVEL transmembrane domain containing 4)
- CMTM5 (CKLF like MARVEL transmembrane domain containing 5)
- CNNM2 (cyclin and CBS domain divalent metal cation transport mediator 2)
- DOCK3 (dedicator of cytokinesis 3)
- DOP1A (DOP1 leucine zipper like protein A)
- DYNC1LI2 (dynein cytoplasmic 1 light intermediate chain 2)
- ENTREP1 (endosomal transmembrane epsin interactor 1)
- EPC1 (enhancer of polycomb 1)
- EPC2 (enhancer of polycomb 2)
- EPM2AIP1 (EPM2A interacting protein 1)
- FAM13C (family with sequence similarity 13 member C)
- FAM168A (family with sequence similarity 168 member A)
- FRMPD3 (FERM and PDZ domain containing 3)
- FUBP3 (far upstream element binding protein 3)
- GALNT13 (polypeptide N-acetylgalactosaminyltransferase 13)
- GORASP1 (golgi reassembly stacking protein 1)
- GPR75 (G protein-coupled receptor 75)
- GRAMD2B (GRAM domain containing 2B)
- GRIK4 (glutamate ionotropic receptor kainate type subunit 4)
- HECTD4 (HECT domain E3 ubiquitin protein ligase 4)
- HIRA (histone cell cycle regulator)
- ID4 (inhibitor of DNA binding 4)
- KCNJ10 (potassium inwardly rectifying channel subfamily J member 10)
- KDM3B (lysine demethylase 3B)
- KLHDC1 (kelch domain containing 1)
- KLHL32 (kelch like family member 32)
- KPNA5 (karyopherin subunit alpha 5)
- LRIG1 (leucine rich repeats and immunoglobulin like domains 1)
- LRP4 (LDL receptor related protein 4)
- NEK4 (NIMA related kinase 4)
- NFIX (nuclear factor I X)
- NT5C2 (5'-nucleotidase, cytosolic II)
- NTRK2 (neurotrophic receptor tyrosine kinase 2)
- NUDT3 (nudix hydrolase 3)
- OPHN1 (oligophrenin 1)
- PDE8B (phosphodiesterase 8B)
- PHACTR3 (phosphatase and actin regulator 3)
- PHLPP1 (PH domain and leucine rich repeat protein phosphatase 1)
- PHYHIPL (phytanoyl-CoA 2-hydroxylase interacting protein like)
- PLEKHB1 (pleckstrin homology domain containing B1)
- PLEKHH1 (pleckstrin homology, MyTH4 and FERM domain containing H1)
- PPP1R9A (protein phosphatase 1 regulatory subunit 9A)
- RABGAP1 (RAB GTPase activating protein 1)
- RALGPS1 (Ral GEF with PH domain and SH3 binding motif 1)
- RBSN (rabenosyn, RAB effector)
- RCBTB1 (RCC1 and BTB domain containing protein 1)
- RFTN2 (raftlin family member 2)
- RND2 (Rho family GTPase 2)
- RUFY2 (RUN and FYVE domain containing 2)
- SCAPER (S-phase cyclin A associated protein in the ER)
- SCD5 (stearoyl-CoA desaturase 5)
- SIK3 (SIK family kinase 3)
- SLAIN1 (SLAIN family member 1)
- SLC11A2 (solute carrier family 11 member 2)
- SLC15A2 (solute carrier family 15 member 2)
- SLC25A26 (solute carrier family 25 member 26)
- SMAD9 (SMAD family member 9)
- SMARCC2 (SWI/SNF related BAF chromatin remodeling complex subunit C2)
- SOX8 (SRY-box transcription factor 8)
- SRGAP3 (SLIT-ROBO Rho GTPase activating protein 3)
- STX12 (syntaxin 12)
- TAOK3 (TAO kinase 3)
- TBC1D5 (TBC1 domain family member 5)
- THRA (thyroid hormone receptor alpha)
- TJP2 (tight junction protein 2)
- TOB2 (transducer of ERBB2, 2)
- TOM1L2 (target of myb1 like 2 membrane trafficking protein)
- USP54 (ubiquitin specific peptidase 54)
- UST (uronyl 2-sulfotransferase)
- VPS13D (vacuolar protein sorting 13 homolog D)
- WASF3 (WASP family member 3)
- WDR48 (WD repeat domain 48)
- YLPM1 (YLP motif containing 1)
- ZBTB47 (zinc finger and BTB domain containing 47)
- ZC3H12B (zinc finger CCCH-type containing 12B)
- ZDHHC22 (zDHHC palmitoyltransferase 22)
- ZMIZ1 (zinc finger MIZ-type containing 1)
- ZMYND11 (zinc finger MYND-type containing 11)
- ZNF708 (zinc finger protein 708)
- ZNF827 (zinc finger protein 827)
